# Adenosine deaminases acting on RNA (ADA)

Organism: Homo sapiens
Source: HGNC gene groups

Members (8):
- ADARB1 (adenosine deaminase RNA specific B1)
- ADARB2 (adenosine deaminase RNA specific B2 (inactive))
- ADAR (adenosine deaminase RNA specific)
- ADAD1 (adenosine deaminase domain containing 1)
- ADAT3 (adenosine deaminase tRNA specific 3)
- ADAD2 (adenosine deaminase domain containing 2)
- ADAT2 (adenosine deaminase tRNA specific 2)
- ADAT1 (adenosine deaminase tRNA specific 1)

Identifier: HGNC group 1303
Parent terms: subgroup of Adenosine deaminase family
